Set: PMC4596691 F4
Species: Homo sapiens
Database: Enrichr library PFOCR Pathways 2023
Study: PMC4596691
Set type: genes read from a pathway figure of a published paper
Resource: https://pfocr.wikipathways.org/

Genes (97):
- MPL (MPL proto-oncogene, thrombopoietin receptor)
- TNFSF9 (TNF superfamily member 9)
- CXCL14 (C-X-C motif chemokine ligand 14)
- GM12407
- IFNA1 (interferon alpha 1)
- LTBR (lymphotoxin beta receptor)
- CXCL1 (C-X-C motif chemokine ligand 1)
- VEGFB (vascular endothelial growth factor B)
- GM21104
- GH2 (growth hormone 2)
- FAS (Fas cell surface death receptor)
- TSLP (thymic stromal lymphopoietin)
- INHBC (inhibin subunit beta C)
- CCL2 (C-C motif chemokine ligand 2)
- CXCL13 (C-X-C motif chemokine ligand 13)
- BMPR2 (bone morphogenetic protein receptor type 2)
- BMPR1A (bone morphogenetic protein receptor type 1A)
- IL25 (interleukin 25)
- KIT (KIT proto-oncogene, receptor tyrosine kinase)
- GHR (growth hormone receptor)
- CCL13 (C-C motif chemokine ligand 13)
- HGF (hepatocyte growth factor)
- CXCL16 (C-X-C motif chemokine ligand 16)
- CSF3R (colony stimulating factor 3 receptor)
- IL23A (interleukin 23 subunit alpha)
- XCL1 (X-C motif chemokine ligand 1)
- LEP (leptin)
- IL26 (interleukin 26)
- CSF2RA (colony stimulating factor 2 receptor subunit alpha)
- IL2RB (interleukin 2 receptor subunit beta)
- CNTFR (ciliary neurotrophic factor receptor)
- CLCF1 (cardiotrophin like cytokine factor 1)
- CXCR4 (C-X-C motif chemokine receptor 4)
- CSF1R (colony stimulating factor 1 receptor)
- IL2RG (interleukin 2 receptor subunit gamma)
- INHBB (inhibin subunit beta B)
- LEPR (leptin receptor)
- XCL2 (X-C motif chemokine ligand 2)
- TGFB1 (transforming growth factor beta 1)
- CCL22 (C-C motif chemokine ligand 22)
- CCL20 (C-C motif chemokine ligand 20)
- MET (MET proto-oncogene, receptor tyrosine kinase)
- EDAR (ectodysplasin A receptor)
- FLT3 (fms related receptor tyrosine kinase 3)
- GM13306
- GM2564
- CCR10 (C-C motif chemokine receptor 10)
- GH1 (growth hormone 1)
- PRLR (prolactin receptor)
- CTF1 (cardiotrophin 1)
- FASLG (Fas ligand)
- CXCL9 (C-X-C motif chemokine ligand 9)
- XCR1 (X-C motif chemokine receptor 1)
- LIFR (LIF receptor subunit alpha)
- CD27 (CD27 molecule)
- EPOR (erythropoietin receptor)
- IFNB1 (interferon beta 1)
- PPBP (pro-platelet basic protein)
- EDA (ectodysplasin A)
- NGFR (nerve growth factor receptor)
- FLT4 (fms related receptor tyrosine kinase 4)
- KITLG (KIT ligand)
- CXCR3 (C-X-C motif chemokine receptor 3)
- IL24 (interleukin 24)
- CCL27 (C-C motif chemokine ligand 27)
- CCL19-PS1
- LTB (lymphotoxin beta)
- CCL18 (C-C motif chemokine ligand 18)
- CCR7 (C-C motif chemokine receptor 7)
- CXCR1 (C-X-C motif chemokine receptor 1)
- INHBA (inhibin subunit beta A)
- ACVR2A (activin A receptor type 2A)
- CCL28 (C-C motif chemokine ligand 28)
- CXCL3 (C-X-C motif chemokine ligand 3)
- CCR3 (C-C motif chemokine receptor 3)
- VEGFA (vascular endothelial growth factor A)
- EPO (erythropoietin)
- TNF (tumor necrosis factor)
- CXCR2 (C-X-C motif chemokine receptor 2)
- KDR (kinase insert domain receptor)
- CXCL10 (C-X-C motif chemokine ligand 10)
- CXCL2 (C-X-C motif chemokine ligand 2)
- RELT (RELT TNF receptor)
- CCL26 (C-C motif chemokine ligand 26)
- CNTF (ciliary neurotrophic factor)
- EGFR (epidermal growth factor receptor)
- THPO (thrombopoietin)
- EGF (epidermal growth factor)
- CCL5 (C-C motif chemokine ligand 5)
- CCL15 (C-C motif chemokine ligand 15)
- IL20 (interleukin 20)
- BMP2 (bone morphogenetic protein 2)
- PRL (prolactin)
- CCL27B
- CCR9 (C-C motif chemokine receptor 9)
- BMP7 (bone morphogenetic protein 7)
- CCL19 (C-C motif chemokine ligand 19)
